# Dysgerminoma

Organism: Homo sapiens
Source: Human Phenotype Ontology gene annotations

The presence of a dysgerminoma, i.e., an undifferentiated germ cell tumor of the ovary.

Genes with this phenotype in their diseases (11):
- PRKN (parkin RBR E3 ubiquitin protein ligase): ovarian cancer (OMIM:167000)
- OPCML (opioid binding protein/cell adhesion molecule like): ovarian cancer (OMIM:167000)
- SOX9 (SRY-box transcription factor 9): 46,XY sex reversal 10 (OMIM:616425)
- AKT1 (AKT serine/threonine kinase 1): ovarian cancer (OMIM:167000)
- DHH (desert hedgehog signaling molecule): 46,XY sex reversal 7 (OMIM:233420, 1/6)
- MAP3K1 (mitogen-activated protein kinase kinase kinase 1): 46,XY sex reversal 6 (OMIM:613762, 1/17)
- ERBB2 (erb-b2 receptor tyrosine kinase 2): ovarian cancer (OMIM:167000)
- FGFR2 (fibroblast growth factor receptor 2): Crouzon syndrome (OMIM:123500)
- CDH1 (cadherin 1): ovarian cancer (OMIM:167000)
- PIK3CA (phosphatidylinositol-4,5-bisphosphate 3-kinase catalytic subunit alpha): ovarian cancer (OMIM:167000)
- CTNNB1 (catenin beta 1): ovarian cancer (OMIM:167000)

Identifier: HP:0100621
Parent terms: is a Ovarian neoplasm; is a Germinoma
